Relations of Homo sapiens NPR3 in MSigDB transcription factor motif sets, through Pathway Commons

NPR3 has its expression controlled by CEBPA; CEBPG; CUX1; E2F1; E2F4; EN1; FOXN1; HIF1A; IRF1; IRF2; IRF7; IRF8; LEF1; LHX3; MAZ; ONECUT1; POU1F1; POU2F1; RB1; RREB1; SRF; STAT1; STAT2; STAT5A; STAT6.
NPR3 has its expression controlled by TCF3; TFDP1; VSX1; ZEB1; ZNF384.